# nitric oxide dioxygenase [NAD(P)H] activity

Organism: Homo sapiens
Source: Gene Ontology annotations
Aspect: molecular function
Evidence codes: IEA electronic annotation

Catalysis of the reaction: 2 NO + 2 O2 + NAD(P)H + H+ = 2 nitrate + NAD(P)+.

Genes annotated directly (1):
- POR (cytochrome p450 oxidoreductase): enables, IEA

Identifier: GO:0008941
Parent terms: is a oxidoreductase activity, acting on paired donors, with incorporation or reduction of molecular oxygen, NAD(P)H as one donor, and incorporation of two atoms of oxygen into one donor
